# PMC3731517 F6

Organism: Homo sapiens
Source: Enrichr library PFOCR Pathways 2023
Set type: genes read from a pathway figure of a published paper
Resource: https://pfocr.wikipathways.org/

Genes (10):
CYP7B1, SULT2A5, SULT2A1, LDLR, CYP7A1, CYP27A1, SULT2A4, SULT2A6, LRP1, CYP8B1

Study: PMC3731517
